heterochromatin-nuclear membrane anchor activity
Nakaseomyces glabratus CBS 138, Gene Ontology annotations

Binding to heterochromatin and the nuclear inner membrane, in order to establish and maintain the heterochromatin location and organization.

Identifier: GO:0062239
Synonyms: heterochromatin-nuclear membrane tether activity; nuclear membrane-heterochromatin anchor activity; nuclear membrane-heterochromatin tether activity
Parent terms: is a chromatin-nuclear membrane anchor activity
Aspect: molecular function
Evidence codes: IEA electronic annotation

Genes annotated directly (1):
- CAGL0K06325g: enables, IEA
